# TG(18:3(6Z,9Z,12Z)/22:5(4Z,7Z,10Z,13Z,16Z)/22:5(4Z,7Z,10Z,13Z,16Z))

Organism: Homo sapiens
Source: Harmonizome dataset HMDB Metabolites of Enzymes
Set type: metabolite
Association: protein-metabolite associations by manual literature curation
Measurement: association by literature curation

Genes (34):
- APOA1 (apolipoprotein A1)
- APOA4 (apolipoprotein A4)
- APOA5 (apolipoprotein A5)
- APOB (apolipoprotein B)
- APOC3 (apolipoprotein C3)
- APOE (apolipoprotein E)
- CD36 (CD36 molecule (CD36 blood group))
- CEL (carboxyl ester lipase)
- CES1 (carboxylesterase 1)
- CETP (cholesteryl ester transfer protein)
- CPT1A (carnitine palmitoyltransferase 1A)
- CPT1B (carnitine palmitoyltransferase 1B)
- CPT2 (carnitine palmitoyltransferase 2)
- DGAT1 (diacylglycerol O-acyltransferase 1)
- DGAT2 (diacylglycerol O-acyltransferase 2)
- LIPA (lipase A, lysosomal acid type)
- LIPC (lipase C, hepatic type)
- LIPE (lipase E, hormone sensitive type)
- LIPF (lipase F, gastric type)
- LIPG (lipase G, endothelial type)
- LPL (lipoprotein lipase)
- MGLL (monoglyceride lipase)
- MOGAT1 (monoacylglycerol O-acyltransferase 1)
- MOGAT2 (monoacylglycerol O-acyltransferase 2)
- MOGAT3 (monoacylglycerol O-acyltransferase 3)
- MTTP (microsomal triglyceride transfer protein)
- P4HB (prolyl 4-hydroxylase subunit beta)
- PLB1 (phospholipase B1)
- PNLIP (pancreatic lipase)
- PNLIPRP1 (pancreatic lipase related protein 1)
- PNLIPRP2 (pancreatic lipase related protein 2 (gene/pseudogene))
- PNPLA3 (patatin like domain 3, 1-acylglycerol-3-phosphate O-acyltransferase)
- PNPLA4 (patatin like domain 4, phospholipase and triacylglycerol lipase)
- SLC27A1 (solute carrier family 27 member 1)

Link: http://www.hmdb.ca/metabolites/HMDB53159
